Gene set: SLC22A6
Species: Homo sapiens
Database: Enrichr library BioPlex 2017
Set type: proteins that physically interact with the named protein or belong to its complex
Resource: http://bioplex.hms.harvard.edu/

Genes (18):
ATL2 CHPT1 ERGIC2 ERGIC3 GK ITPRIP LPCAT3 MCU MTX3 PDXDC1 RAB32 SFXN5 SLC20A2 SLC25A23 SLC25A24 SLC25A46 SLC26A2 SLC38A7
